# choanal stenosis

Organism: Mus musculus
Source: Mouse Genome Informatics, Mammalian Phenotype annotations of single-gene genotypes

abnormal narrowing or constriction of either of the pair of posterior apertures of the nasal cavity that open into the nasopharynx

Genes whose perturbation gives this phenotype (1):
- Hras (Hras proto-oncogene, GTPase): Hras<tm2Xbr>/Hras<tm2Xbr> PMID:18483625

Identifier: MP:0030062
Synonyms: narrow choanae; narrow internal nares; narrow posterior nares; narrowed choanae
Parent terms: is a abnormal internal nares morphology
